# PAX5 (paired box 5)

Organism: Homo sapiens
Source: ChIP-Atlas target genes
Method: ChIP-seq peaks within 1 kb of the transcription start site, averaged over public experiments; at most 1,000 genes are listed

Genes ranked by mean peak score (1000):
CFAP276, ULK4, ACTR2, FRMD5, AP3B1, SUPT7L, SLC4A1AP, SEC22B, BANK1, LOC283710, ENSA, GBA1, TXNDC9, EIF5B, ABLIM3, SMIM30, HPS3, MTRNR2L8, EEF1AKMT4-ECE2, EEF1AKMT4, ALG3, CDC25B, DYNC2I2, MATCAP2, PPP5D1P,
CALM3, PNPLA8, DPAGT1, GOLGA1, MTRNR2L2, WDHD1, SOCS4, CCDC91, YWHAZ, ANLN, ZNF23, ZNF441, USP15, HEXA, ING1, MYLK4, NFKBID, CCDC97, ZFYVE19, DNAJC17, IL12RB1, MIER2, SSH2, EFCAB5, SBNO1,
RABGAP1L, FBXO22, TFEB, MKS1, SF3B4, CD19, STIM2, TMEM181, FUS, ZNF136, MYH7B, GSS, PYCR3, TMT1A, PPP2R1A, SENP1, PFKM, PLGRKT, RPP14, HTD2, FAM151B, SPNS1, TOMM6, CNOT1, FASTKD2,
FOXJ3, SNU13, ATP2C1, ZNF316, GRINA, SHPRH, SELENOW, KIFC1, APRT, KLF13, NHLRC1, SZRD1, RGPD2, RGPD1, RB1, UPF3A, MAP1LC3B2, NRP2, B4GALT3, TPST1, BZW2, ANKMY2, SEPTIN2, HDLBP, OSBPL2,
MOB1A, GAPVD1, FAM43A, CYBA, ANKS1A, MBD1, HLA-DMB, CEP350, PGLS, CCNT2, MIER1, PLD3, CEBPG, TRIAP1, WASHC2C, WDFY4, ANGPTL6, AGPS, MX1, FOXN2, IL21R, PTPN1, RCOR3, METRNL, SELPLG,
FLYWCH1, ZNF572, EPM2A, WASHC2A, HMGCS1, PEX10, ZFR, RIOK2, CUEDC1, CHAC2, PPIF, PTPN12, SMG9, FOXP4, DSN1, PTTG1IP, CD40, RNASEH1, HUS1, CRACR2A, RFK, G3BP2, PIKFYVE, SH2D5, PHRF1,
OTUD7B, DDX46, CABIN1, CIRBP, MFF, MS4A7, GNA13, ATAD2, PIAS1, DHODH, PPP1R18, RHOBTB1, ACSS1, TMEM237, GPATCH4, SLC35E2B, AEN, NUDT8, COG2, EFCAB13, MTRNR2L9, SPTLC3, CCL4L2, SCRT1, ZNF721,
PIGG, TRABD, SH3TC1, NAPB, DNAJC22, AKT2, C1D, UBN1, GLYR1, IFT74, GIMAP8, GGNBP2, SLK, CLPTM1, ABCA3, NIPA1, GPR176, SLC35F5, KLHL14, PLD6, GMPR, TM2D3, TMBIM4, INVS, ERP44,
ZC3H15, ETV6, GRIK4, ITGB1, RIPK1, ATG16L1, HSPBP1, PPA2, MINK1, PDXP, H4C8, U2SURP, FSD2, DIP2B, TAOK1, LRCH3, MARCHF5, CPEB3, LAMP3, POFUT4, THAP7, FANCL, ZNF26, ZSCAN29, TUBGCP4,
CCL3, SOCS5, ZNF821, ARPP19, HAPSTR1, CCL4, WDR89, STRAP, RTN4, NDUFA5, DENND6A, ITGAL, NPY, LOC101927572, ALKBH6, UBALD1, SPATC1L, ARHGEF18, PSMB8, GSDMD, KCNK10, C2CD5, LRP10, ZNF862, SLC25A36,
FBXO4, EIF3M, DRG1, MICAL1, CUL9, MCCC2, ZFYVE28, CFAP99, SLC2A11, UBE2S, PUS1, FAM168B, TUBA8, PSMB6, SIK1B, SIK1, GSK3B, AAR2, HSPB1, LOC645177, LINC02909, BDP1, SORBS2, MFN1, ZFAND2A,
NAA38, CYB5D1, CCNL1, CFAP70, KLHDC7A, DOCK8, EPHA3, STARD7, NSMCE1, CCNG2, ATP2B1, ZNF420, SPEN, NANOS1, SPTBN5, STT3B, MDM2, C16orf86, LRRC59, WDR37, MACROH2A1, UCP2, ITGA4, SECISBP2L, TRA2A,
SMAD7, SRPRB, VOPP1, GTF3C3, CDCA7, SLC35E2A, PISD, COA8, BAG5, MRPS28, IFT38, ERICH1, ANKRD13D, TTI2, UBE2I, RNF11, LONP2, ABCC11, GTPBP8, NUB1, ODF2L, ZFP3, IL22RA2, ZNF446, LMCD1,
CES4A, AP2B1, ATP6V1C1, ZNF570, ZNF569, PWP1, TMEM231, CCDC9, CLCC1, ZNF397, SAAL1, PAFAH1B2, LYPLAL1, ZBTB18, BTF3, PHLDA1, H2BC8, GPR141, LYRM9, GLG1, DCAF10, AP5Z1, COX14, NGLY1, RBM23,
ARSG, DDX59, C12orf57, MAPK14, GID8, DIDO1, ARHGAP21, DDX19B, AARS1, SIK3, SEMA4B, RFFL, OXSM, ABCC5, NUF2, VPS35L, LSS, CCR7, RYBP, BNIP2, KLF6, DNAJB2, XYLB, PEX3, ADAT2,
SNX17, EIF2B4, SFT2D3, SHF, BORCS5, FNDC11, DBR1, DNMBP, SIRT6, ANKRD24, USP54, KIF27, POU2F1, TSLIG3A, TAS1R1, NOL9, ORC2, DBP, DRC8, PKM, ZNF215, SLC46A1, SYTL3, NDUFS5, MRPS23,
MRPS31, CENPE, PNKD, AAMP, SLC39A1, CREB3L4, DCLRE1C, KCTD18, DDX18, PABPC4, GRPEL1, CCDC57, SERP1, EIF2A, POLDIP3, DDR1, PRSS2, SELENOS, WDR11, WDR74, GNPDA2, KDM1B, PRMT2IP, GLRX5, AHI1,
DEF8, CD79A, SLC4A7, TNFSF14, MSH2, TPRN, ADO, COX5A, ECHDC1, POLI, DPM2, TBCCD1, LPCAT3, NMNAT1, LZIC, ZNF335, KLF10, ADNP, FANCA, TAF6L, CHD1, SCAF4, CEP63, ANAPC13, SEMA7A,
SETDB2, PEX11B, ITGB3BP, EFCAB7, INSM1, GPX1, TIAL1, LIG4, PLEKHG4, TMEM41A, TACC1, SEC61A1, ZNF337, RBBP5, SCAND1, PCBD2, SLC12A2, RPS7, TMEM185B, CLN6, RBM6, TPRA1, MCM2, RAB11A, ZUP1,
PRMT9, PDE6B, NR4A1, ABCB4, TRAP1, MLX, CAB39L, ATAD5, TIFA, FCHO1, PRIM1, TRIP4, IL6ST, IVD, CD74, NAA20, C15orf62, ATF3, BIRC3, B3GALT4, PPP1R15A, TMEM131, TOMM5, CCDC28A, RRP1,
RNF34, INSC, IFI27L1, DDX24, SEC13, RSAD1, ARHGAP15, ALDH3A2, TMEM205, CCDC159, NIPSNAP3A, MNX1, MTF2, ZNF3, STX8, CFAP52, COP1, PALM2AKAP2, C1QTNF6, CDC50A, SAMD4B, ZNF200, ARID1A, MRPL20, AMD1,
CYP20A1, TATDN1, NDUFB9, UBR4, BHLHE40, ZFP64, SLC39A8, CNOT4, UHRF2, CLASP1, ARHGAP45, IDI1, CYP1B1, FAM220A, PGAM5, ZSCAN31, NPAS4, TMX4, PLEKHG1, ZNF250, TSFM, SURF6, TMEM229B, UBE2M, OAZ2,
DEGS1, UCHL5, RO60, SESN1, CEP57L1, CCDC86, MAP2K7, CCDC137, RDX, HDAC9, CATSPERG, RIC8B, GET1, NFKB2, FGFBP3, SH3BP2, MAN2C1, ZNF852, ANKHD1-EIF4EBP3, ANKHD1, RNF19A, IQGAP2, MTPN, MTBP, MRPL13,
LUZP6, TRIM26, N4BP3, TACO1, SLFN11, MTIF2, GTPBP1, VTA1, PDK1, NMBR, DCP1A, INKA2, DDX20, AGO1, COPS3, GTF2H2C_2, CCL3L3, CCL3L1, AK3, RFX7, MS4A1, GTF2H2C, UIMC1, TUBB4A, ELAC2,
ACTR3C, ACTA2, METTL15, KIF18A, KLHL32, ELOVL2, CHCHD2, DPEP2, PIGBOS1, PIGB, MPC1, ILRUN, USP4, TIMMDC1, POU2AF1, NSA2, GFM2, AARS2, SLC33A1, BRMS1L, AQP3, SUPT16H, NCSTN, COPA, H1-4,
WIPF1, SLC30A1, TRMT61B, MLLT10, ADAM8, PDIK1L, USPL1, HMGB1, NSFL1C, PTP4A2, STN1, HPS1, IP6K1, VRK2, FITM2, ADCK5, ZNF142, CSKMT, C11orf98, BCS1L, ZSCAN5A, GCLM, URI1, ZNF251, ARK2N,
INTS10, VCPKMT, MEF2C, LRRC61, GFM1, GTF2IRD2B, KDM1A, WDR86, MMP24OS, MMP24-AS1-EDEM2, GTF2H2, SMIM8, VAMP4, TEFM, LTO1, DCTD, CACTIN, TMEM222, RSL24D1, RNF103, RBM26, BCAS4, PIGU, IFNA13, INTS12,
GSTCD, PGS1, USP24, NDUFS7, PALB2, DCTN5, UTP15, ANKRA2, DPP9, SIRT4, DFFB, CEP104, NUDCD2, HMMR, NDUFB8, NCOA2, METTL26, SGPL1, SSNA1, ANAPC2, AFF3, PTPDC1, RTN3, ACOT7, SP3,
HERC4, BRD3OS, LPAR5, DFFA, H2AC8, SLC16A3, MRPL53, GBE1, ZNF566, DMAP1, HSPD1, ZKSCAN7, PILRA, OVCA2, MALT1, ERLIN1, CALM1, COQ7, ITSN2, NME1-NME2, NME1, RIPOR2, PDCD2, TINF2, SART1,
HMGN3, FGF8, PAFAH2, EMC9, DMTF1, IQCH, AAGAB, PPIH, ZNF549, TANK, NABP1, CNPPD1, ZBTB20, SERBP1, H4C12, PM20D2, LILRB1, BRPF1, NCDN, KIAA0319L, FAM131A, RAB2A, LDB3, BID, STX16,
TRAK2, SYT17, STRADB, PRIM2, CAPRIN1, LRIF1, RHOH, YTHDC2, IRF5, SEH1L, TMEM248, GTF2E2, DVL1, CAAP1, CD55, OXNAD1, LRRFIP2, DPH3, DNAAF2, ALKBH2, POLE3, C9orf43, AMZ2, ERI1, SAXO1,
RRAGA, BFSP1, C10orf71, SRPRA, TGIF1, COPS7B, NIBAN3, PALS1, IMPDH2, EP400, NCKIPSD, THUMPD3, SEC11A, RSPH3, TRPM7, MTCH2, PTK2, MRPL21, IGHMBP2, TYW3, CRYZ, NSUN3, GNE, EEF2, DHFR2,
MED23, RAB4B, CSRNP1, TRNAU1AP, SLC25A25, NAIF1, IL15, DNAJB12, CDC25C, DENND4A, ANK2, PSMF1, ATL1, RAB18, TMF1, STARD3NL, RAB3IP, GSTA4, POLD4, DNAJA1, DIAPH1, APTX, ABHD17A, RHBDD1, NSRP1,
STIM1, ASXL2, PILRB, FMNL3, IGSF9B, SET, RABL6, COMMD9, TTC13, BIRC2, DENR, MRPL40, HIRA, VPS13A, FBXO31, ZNF286A, ADAR, SLC12A9, TUBGCP3, CD28, ADGRL1, NT5C3A, NRXN3, CAB39, TDRD7,
NPL, HEATR5A, NUP214, DNAJC11, TSEN15, RTTN, CYBC1, MFSD1, NR1H2, DSTN, COMMD2, ANGEL1, FRA10AC1, SF3A3, EIF4A2, ZNF696, CALM2, RNF26, TMBIM6, RNASEH2A, NR3C1, CLTC, DPP4, PIK3R2, TXNL4A,
TRPV3, RBFA, DCAF7, R3HCC1, KSR1, SUSD3, BARD1, CRNKL1, COMMD1, CFAP61, EIF2D, NDUFC2-KCTD14, NDUFC2, STAT1, PSPH, CCT6A, UBL5, SEC22C, PPCDC, POLG, CHEK1, EYA3, PIK3C2A, SNX2, RGPD8,
RGPD6, RGPD5, ZNF623, ZNF268, DENND1B, CENPS-CORT, CENPS, SLC25A15, CCDC88C, ICAM2, RPL5, RRS1, H4C15, H4C14, H2AC19, H2AC18, VKORC1, LNPEP, EIF2AK3, STAT6, NBR1, ZNF274, RCBTB2, HNRNPF, ABHD3,
THOC1, HIBCH, LRRC34, ZC3H10, UQCRC1, C17orf75, ABHD4, RMND1, DCPH1, CLK1, HECTD2, DRAP1, C11orf68, PPIP5K2, GIN1, CBLL1, PRICKLE4, NEDD9, FRS3, CFLAR, RIF1, LCK, MDN1, MYL6, TNRC6B,
HDGFL2, UTP23, SGPP2, STX18, ZNF692, ZNF225, DPY19L4, URB1, GLIPR1L2, SPCS2, SMC4, IPO4, IFT80, REL, OXCT1, ICAM1, GTF2IRD2, HNRNPUL1, B3GNT7, MAPKAPK5, POLR2J3, AKAP10, RRP8, ILK, GTF2H4,
JUN, CHCHD1, KMT2D, MYO9B, HAUS8, GOSR1, CSNK1G2, NADK, ARMC5, RAE1, SPATA4, INCENP, TICAM1, RHOF, LATS1, NAGPA, AFF1, TTC4, SSU72, RAD51, HDAC4, TRIM2, TATDN3, PDSS1, NSL1
